Organism: Caenorhabditis elegans
Source: WormBase anatomy annotations

Genes expressed here (1):
- K04F10.2 (Protein KATNIP homolog): WBPaper00049039

Structure: int8L
post-embryonic, binucleated int8L.
Identifier: WBbt:0008235
Parent terms: is a intestinal cell; is a syncytium
